GO term: interleukin-1 binding
Species: Mus musculus
Database: Gene Ontology annotations
Description: Binding to interleukin-1.
Identifier: GO:0019966
Synonyms: IL-1 binding
Parent terms: is a growth factor binding; is a cytokine binding
Child terms with annotated genes: interleukin-1 receptor antagonist activity (1)
Aspect: molecular function
Evidence codes: IEA electronic annotation; IPI physical interaction; ISO sequence orthology; ISS sequence or structural similarity

Genes annotated directly (6):
- A2m (alpha-2-macroglobulin): enables, IEA; ISO
- Hax1 (HCLS1 associated X-1): enables, IEA; ISO
- Il1r1 (interleukin 1 receptor, type I): enables, IPI with PR:000045524 (has input PR:000045524) PMID:23395675
- Il1r2 (interleukin 1 receptor, type II): enables, IPI with PR:000045525 (has input PR:000045525) PMID:23395675
- Nlrp2 (NLR family, pyrin domain containing 2): enables, ISO
- Trim16 (tripartite motif-containing 16): enables, ISO

Shown not to apply (1):
- Il1rapl1 (interleukin 1 receptor accessory protein-like 1): enables, ISS

Further genes annotated to more specific terms (1):
Il1rn
